Organism: Homo sapiens
Source: miEAA, miRPathDB Reactome mature

microRNAs (18):
hsa-miR-1-5p, hsa-miR-124-3p, hsa-miR-145-5p, hsa-miR-15b-5p, hsa-miR-193b-3p, hsa-miR-195-5p, hsa-miR-216b-5p, hsa-miR-29a-3p, hsa-miR-34a-5p, hsa-miR-34b-3p, hsa-miR-34b-5p, hsa-miR-34c-5p, hsa-miR-449a, hsa-miR-497-5p, hsa-miR-506-3p, hsa-miR-5197-5p, hsa-miR-615-3p, hsa-miR-6790-3p

microRNA set: Diseases of Cellular Senescence
